Disease: Sleep Disorders, Circadian Rhythm
Species: Homo sapiens
Database: DisGeNET, curated associations
UMLS: C0877792
Class: Pathologic Function

Associated genes (5):
- AANAT (aralkylamine N-acetyltransferase): score 0.30; CTD; 1 papers
- CRY1 (cryptochrome circadian regulator 1): score 0.30; CTD; 0 papers
- NFIL3 (nuclear factor, interleukin 3 regulated): score 0.30; CTD; 1 papers
- RORC (RAR related orphan receptor C): score 0.30; CTD; 1 papers
- BHLHE40 (basic helix-loop-helix family member e40): score 0.30; CTD; 1 papers
